Organism: Homo sapiens
Source: Harmonizome dataset DGIdb Drug Targets 2026
Set type: drug
Association: protein-drug associations by data aggregation and curation
Measurement: association by data aggregation

Genes (8):
EIF2AK2, CDK7, CDK5, CDK4, AURKA, CDK1, AURKB, CDK2

Gene set: CDK2 INHIBITOR IV
Link: https://dgidb.org/results?searchType=drug&searchTerms=CDK2 INHIBITOR IV
